FAD (HMDB01197)
Homo sapiens, Enrichr library HMDB Metabolites

Set type: enzymes and proteins linked to a metabolite
Resource: http://www.hmdb.ca/downloads

Genes (11):
GCDH ACADL HMOX1 ACADM ZNF554 ACOX3 IVD ACADS L2HGDH GPD2 ACOX1
